Relations of Homo sapiens USP40 in curated interaction databases, through Pathway Commons

USP40 interacts with A2M (BioGRID) [PMID 35605301]; ACSF2 (BioGRID) [PMID 35605301]; ADH5 (BioGRID) [PMID 35605301]; AHSA1 (BioGRID) [PMID 35605301]; ALDOB (BioGRID) [PMID 35605301]; APOM (BioGRID) [PMID 35605301]; AURKA (BioGRID) [PMID 33669244]; C1QA (BioGRID) [PMID 35605301]; CFLAR (BioGRID) [PMID 31046799]; CLN8 (BioGRID) [PMID 35605301]; COMMD6 (BioGRID) [PMID 35605301]; CUL7 (BioGRID) [PMID 31343991]; DDB2 (HPRD) [PMID 11673459]; EEF1A1 (BioGRID) [PMID 35605301]; EEF1D (BioGRID) [PMID 35605301]; EPB41L1 (BioGRID) [PMID 35605301]; GMEB1 (BioGRID) [PMID 31046799]; HCG11 (BioGRID) [PMID 35605301]; HEBP2 (BioGRID) [PMID 35605301]; HINT1 (BioGRID) [PMID 35605301]; HNRNPL (BioGRID) [PMID 28611215]; HSPA8 (BioGRID) [PMID 35605301]; IL11RA (BioGRID) [PMID 35605301]; ITGA6 (BioGRID) [PMID 35605301]; LDHB (BioGRID) [PMID 35605301].
USP40 interacts with LRP2 (BioGRID) [PMID 35605301]; MT2A (BioGRID) [PMID 35605301]; MTRNR2L1 (BioGRID) [PMID 35605301]; NORAD (BioGRID) [PMID 35605301]; OCLN (BioGRID) [PMID 35605301]; OS9 (BioGRID) [PMID 35605301]; PSTK (BioGRID) [PMID 35605301]; RACK1 (BioGRID) [PMID 35605301]; RIGI (BioGRID) [PMID 32513696]; RNF7 (BioGRID) [PMID 35605301]; RPL30 (BioGRID) [PMID 35605301]; RPS18 (BioGRID) [PMID 35605301]; RPS20 (BioGRID) [PMID 35605301]; RPS3A (BioGRID) [PMID 35605301]; RRBP1 (IntAct) [PMID 30021884]; SEC61B (HPRD) [PMID 11673459]; SLC12A1 (BioGRID) [PMID 35605301]; SLC16A3 (BioGRID) [PMID 35605301]; SLC2A5 (BioGRID) [PMID 35605301]; SRSF2 (BioGRID) [PMID 35605301]; STT3A (BioGRID) [PMID 35605301]; TCF25 (BioGRID) [PMID 35605301]; TOMM20 (BioGRID) [PMID 35605301]; TOP3B (BioGRID) [PMID 35748872]; TPT1 (BioGRID) [PMID 35605301].
USP40 interacts with TRAPPC8 (BioGRID) [PMID 35605301]; UBC (BioGRID) [PMID 28190767, 29576527]; VAPA (BioGRID) [PMID 35605301]; ZRANB1 (BioGRID) [PMID 35944360].